Organism: Homo sapiens
Source: ENCODE eCLIP, as collected in the RBP Gene Set Collection v1.0
Content: genes whose RNA carries reproducible eCLIP peaks of the protein in the named cell line

Bound RNAs (85):
RBM14-RBM4 RPL10 SFPQ SEMA4C WDR74 CCDC200 MAN2A2 LDLR ACTB KPNA2 PPP6R2 OAZ1 SETD5 HNRNPA3 MIR3667HG JUN HNRNPDL ICAM5 TAF1 TFG H3-3A RPL18 SAR1A SRSF6 BRD2
ATP6V1G2-DDX39B LINC00910 FAM178B SRSF2 NEAT1 DDX5 SRSF7 XPO6 RBM14 PSMB4 VEGFA POTEE MOB1B HMGB2 SRPRA STIM2 NEDD4 PIEZO1 MYL6 DDX39B ACTR2 CDK5RAP3 ANKRD20A21P HNRNPU FASN
MAP4 CCNL2 PYCR1 PLEKHB2 PTBP1 RAB3GAP2 RILPL1 ARAP1 TMEM267 RNU2-2 H2AZ1 SRRT FMC1-LUC7L2 RNU2-4P HNRNPK UBA52 RICTOR BUB3 GPCPD1 BSDC1 HMGN1 ATXN2L H3-3B MVD LUC7L2
HNRNPH3 U2 TMSB4X SRRM2 CALR DHX15 INTS11 RNF213 OGT EIF2AK1

RNA-binding protein and cell line: DDX42 K562
